spermatogenic failure 74
Saccharomyces cerevisiae S288C, Alliance of Genome Resources disease annotations

A spermatogenic failure characterized by nonobstructive azoospermia due to complete meiotic arrest at the spermatocyte zygotene or pachytene stage that has material basis in homozygous mutation in the MSH5 gene on chromosome 6p21.33.

Identifier: DOID:0070573
Synonyms: SPGF74
Parent terms: is a autosomal recessive disease; is a spermatogenic failure
Evidence codes: IEA electronic annotation

Associated genes (1):
- MSH5 (MutS family protein MSH5): implicated via orthology, IEA based on MSH5 (Hsa)
